GO term: prepulse inhibition
Species: Macaca mulatta
Database: Gene Ontology annotations
Description: The process in which a startle magnitude is reduced when the startling stimulus is preceded by a low-intensity prepulse.
Identifier: GO:0060134
Synonyms: pre-pulse inhibition
Parent terms: is a negative regulation of response to external stimulus; part of startle response
Aspect: biological process
Evidence codes: IEA electronic annotation

Genes annotated directly (1):
- DRD3 (dopamine receptor D3): involved in, IEA
